Organism: Rattus norvegicus
Source: Rat Genome Database, Mammalian Phenotype annotations

Genes whose perturbation gives this phenotype (2):
- Ahr (aryl hydrocarbon receptor): PMID:33836606
- Dmd (dystrophin): PMID:41502415

Phenotype: pulmonary hypertension
sustained high pulmonary pressure at a level that is likely to result in disease and/or other pathological states
Identifier: MP:0003548
Parent terms: is a increased pulmonary artery pressure
